Organism: Homo sapiens
Source: CellMarker 2.0
Tissue: Bladder
Condition: Bladder Cancer

Marker genes (1):
- FOXP3 (forkhead box P3): experiment (PMID 35338085)

Cell type: Regulatory T(Treg) cell, Bladder, Bladder Cancer
Cell Ontology: CL:0000815
Papers: Immunosuppressive tumor-associated macrophages expressing interlukin-10 conferred poor prognosis and therapeutic vulnerability in patients with muscle-invasive bladder cancer. Journal for immunotherapy of cancer 2022 (PMID 35338085)
